Organism: Danio rerio
Source: Gene Ontology annotations
Aspect: biological process
Evidence codes: IBA biological aspect of ancestor; IEA electronic annotation

Genes annotated directly (2):
- cox7a2b (cytochrome c oxidase subunit 7A2b): involved in, IBA
- cox7a1 (cytochrome c oxidase subunit 7A1): involved in, IBA; IEA

Genes annotated directly: involved in, IEA (8):
- cox8b (cytochrome c oxidase subunit 8B)
- cox7a2l (cytochrome c oxidase subunit 7A2 like)
- mt-co1 (cytochrome c oxidase I, mitochondrial)
- cox4i1l (cytochrome c oxidase subunit 4I1, like)
- cox8a (cytochrome c oxidase subunit 8A)
- si:dkey-85n7.8 (si:dkey-85n7.8)
- cox5ab (cytochrome c oxidase subunit 5Ab)
- cox6c (cytochrome c oxidase subunit 6C)

Further genes annotated to more specific terms (26):
- cycsb (cytochrome c, somatic b)
- mt-nd4 (NADH dehydrogenase 4, mitochondrial)
- mt-nd3 (NADH dehydrogenase 3, mitochondrial)
- sdhc (succinate dehydrogenase complex, subunit C, integral membrane protein)
- mt-nd1 (NADH dehydrogenase 1, mitochondrial)
- ndufs2 (NADH:ubiquinone oxidoreductase core subunit S2)
- ndufs8b (NADH:ubiquinone oxidoreductase core subunit S8b)
- uqcr11 (ubiquinol-cytochrome c reductase, complex III subunit XI)
- atp5f1e (ATP synthase F1 subunit epsilon)
- sdhdb (succinate dehydrogenase complex, subunit D, integral membrane protein b)
- sdha (succinate dehydrogenase complex, subunit A, flavoprotein (Fp))
- mt-co3 (cytochrome c oxidase III, mitochondrial)
- sdhda (succinate dehydrogenase complex, subunit D, integral membrane protein a)
- uqcrq (ubiquinol-cytochrome c reductase, complex III subunit VII)
- ndufv3 (NADH:ubiquinone oxidoreductase subunit V3)
- mt-nd5 (NADH dehydrogenase 5, mitochondrial)
- sdhb (succinate dehydrogenase complex, subunit B, iron sulfur (Ip))
- ppargc1a (peroxisome proliferator-activated receptor gamma, coactivator 1 alpha)
- cox5bb (cytochrome c oxidase subunit 5Bb)
- atp5mf (ATP synthase membrane subunit f)
- mt-nd2 (NADH dehydrogenase 2, mitochondrial)
- sdhaf2 (succinate dehydrogenase complex assembly factor 2)
- si:dkey-21c1.4 (si:dkey-21c1.4)
- uqcr10 (ubiquinol-cytochrome c reductase, complex III subunit X)
- si:ch211-226l4.6 (si:ch211-226l4.6)
- uqcc3 (ubiquinol-cytochrome c reductase complex assembly factor 3)

GO term: oxidative phosphorylation
The phosphorylation of ADP to ATP that accompanies the oxidation of a metabolite through the operation of the respiratory chain. Oxidation of compounds establishes a proton gradient across the membrane, providing the energy for ATP synthesis.
Identifier: GO:0006119
Synonyms: respiratory-chain phosphorylation
Parent terms: is a aerobic respiration
Child terms with annotated genes: aerobic electron transport chain (31); ATP synthesis coupled electron transport (31); proton motive force-driven mitochondrial ATP synthesis (3)
